microRNA set: quinolinate biosynthetic process (GO:0019805)
Species: Mus musculus
Database: miEAA, GO Annotations indirect mature

microRNAs (28):
- mmu-miR-466b-3p
- mmu-miR-194-5p
- mmu-miR-1943-5p
- mmu-miR-466e-5p
- mmu-miR-466a-5p
- mmu-miR-184-3p
- mmu-miR-883a-5p
- mmu-miR-466e-3p
- mmu-miR-466d-3p
- mmu-miR-466c-3p
- mmu-miR-466m-3p
- mmu-miR-467g
- mmu-miR-466l-5p
- mmu-miR-466n-5p
- mmu-miR-297b-3p
- mmu-miR-511-3p
- mmu-miR-466d-5p
- mmu-miR-1198-5p
- mmu-miR-466o-3p
- mmu-miR-741-3p
- mmu-miR-466p-3p
- mmu-miR-466k
- mmu-miR-1187
- mmu-miR-466i-5p
- mmu-miR-466p-5p
- mmu-miR-466a-3p
- mmu-miR-5125
- mmu-miR-1b-5p
